Gene set: Early infantile epileptic encephalopathy with suppression bursts
Species: Homo sapiens
Database: Enrichr library DisGeNET
Set type: genes associated with a disease
Resource: https://www.disgenet.org

Genes (30):
- AKT1 (AKT serine/threonine kinase 1)
- ARX (aristaless related homeobox)
- CACNA2D2 (calcium voltage-gated channel auxiliary subunit alpha2delta 2)
- CASK (calcium/calmodulin dependent serine protein kinase)
- CD276 (CD276 molecule)
- CDKL5 (cyclin dependent kinase like 5)
- CTCF (CCCTC-binding factor)
- DNM1 (dynamin 1)
- ERCC1 (ERCC excision repair 1, endonuclease non-catalytic subunit)
- ERCC2 (ERCC excision repair 2, TFIIH core complex helicase subunit)
- GADD45A (growth arrest and DNA damage inducible alpha)
- GNAO1 (G protein subunit alpha o1)
- IBSP (integrin binding sialoprotein)
- IGF2 (insulin like growth factor 2)
- KCNQ2 (potassium voltage-gated channel subfamily Q member 2)
- KCNT1 (potassium sodium-activated channel subfamily T member 1)
- MIR211 (microRNA 211)
- MTHFR (methylenetetrahydrofolate reductase)
- PIGP (phosphatidylinositol glycan anchor biosynthesis class P)
- PIGQ (phosphatidylinositol glycan anchor biosynthesis class Q)
- PNKP (polynucleotide kinase 3'-phosphatase)
- PPP2CA (protein phosphatase 2 catalytic subunit alpha)
- SCN1A (sodium voltage-gated channel alpha subunit 1)
- SCN2A (sodium voltage-gated channel alpha subunit 2)
- SCN8A (sodium voltage-gated channel alpha subunit 8)
- SGSM3 (small G protein signaling modulator 3)
- SIK1 (salt inducible kinase 1)
- SLC25A22 (solute carrier family 25 member 22)
- STXBP1 (syntaxin binding protein 1)
- TP53 (tumor protein p53)
